Kinase: CAMK1 (calcium/calmodulin dependent protein kinase I)
Organism: Homo sapiens
Source: KEA3, prePPI library
Content: binding partners predicted by PrePPI

Interacting proteins (517):
PKN1, CIT, DCLK1, MAST1, PXK, MAST3, STK4, MERTK, NEDD4, MASTL, SUMO1, HDAC6, STK17B, CLK3, NOS1, HDAC3, AAK1, THRA, COPB2, ROCK2, CTNNB1, NEK8, PRKD3, BMPR1A, GNB1,
FGFR4, TSHZ3, DYRK2, TUBB, RHOB, STK32B, SYK, ATM, ZFHX3, BMPR1B, MAP4K2, CDK15, MAP2K7, PRKACG, GNAQ, PLK1, TAF15, CDKL3, TRIM28, TGFBR1, RPS15, STX7, CSNK2A1, MAPK7, TNK2,
AURKC, RPS4X, PKMYT1, NFKBIB, ERN2, MAP3K3, INPP5D, HRAS, PIK3R3, PRKACA, SIK3, PRKACB, STK33, NUAK1, PRKD2, CCND3, TNIK, LMTK1, SMARCD3, RHOA, SMAD3, MARK2, DYRK1A, DYRK1B, NRG1,
VCP, ACVR1C, CSF1R, TSSK4, TRIB2, CAMKK1, TESK2, STK3, PRKG1, PRKCG, PTK2, KHDRBS1, CALU, ABL1, NTRK2, PSKH1, SCYL2, NTRK3, MYC, SHH, MYLK2, CDK1, CSNK1A1, JAK3, MAPK3,
MAP3K4, MINK1, HHEX, STAT5B, JAK2, MAP3K13, BIN1, PRKAA1, DAPK2, PDPK1, HDAC5, SRPK2, SNRK, CAV3, FOXO4, CDK9, PTPN11, RPL17, CCNE1, HDAC4, RBPMS, PRKCZ, NEK4, RPS6KA5, PKM,
TNNI3K, PAK1, NEK5, PRKCI, IRAK1, HSP90AA1, MTPN, SPEG, EDN1, APP, CSK, MAP4K4, CSNK1G2, MATK, IKBKB, MAP3K11, PRKAR2B, CDK5, EIF4G3, TTBK2, JAK1, EP300, MAST4, RET, PLK4,
NPR1, COPB1, RIPK1, CAMKK2, CLK2, ABL2, STRADA, CSNK2A2, PNCK, CDK5R1, PAK6, TLK2, ARRB2, SIK1, CAMK2B, STK38L, GRK3, DDR2, DAPK3, EGFR, NFKBIA, NUAK2, RIPK2, ULK1, RAF1,
PKDCC, CDC42BPG, SBK2, HCK, PRKAR1A, TAOK2, SPTAN1, CDK18, BTK, SIX2, SRC, CDK11B, STAT1, PML, EIF2AK1, LIMK2, RXRA, HDAC9, AKT1, MYLK4, IGF1R, FGFR3, PABPN1, ULK3, MAP2K2,
RPS6KC1, EPHA10, BUB1, MAP3K7, MAPK10, PRKX, PDGFRB, H1-5, MAPK15, CCDC106, NEK11, TP53, SIK2, CALML3, CAMK2D, MYH9, MAP3K20, MAPK4, MOS, BMP4, STK38, CDKL1, ERBB3, RIPK3, NIM1K,
MYLK3, EIF5AL1, GNAS, DAPK1, MAPK6, MAP3K19, LRRK1, HSPA8, PTK2B, UHMK1, STK11, CDK20, SYN1, ULK2, LMNA, MAPK12, PRKCA, MLX, MAP4K5, MKNK1, KIT, MARK3, CAMK2G, CILK1, MAP4K3,
SGK3, GNAI2, SOCS3, OXSR1, PPP2CA, GRB2, NEK1, BRSK2, PDGFRA, MAPK11, PRDM6, HNRNPA1, PRKCD, NKX2-5, YWHAQ, PAK2, CDK16, PRKG2, CSNK1E, GNB2, PRKAR2A, NEDD4L, GSK3A, LCK, EPHB2,
FYN, MAPK1, RPS6KA1, WNK2, NTRK1, PRKCB, CDKL2, ZEB1, ACVR2B, XRCC6, CER1, AR, STK25, ACVR1, STK39, HSPB1, MYH6, PAK4, TSSK6, PPFIA2, MAP3K1, ATF1, MAP3K2, STK32C, GRK4,
CAMK1D, NLK, YWHAE, BTG1, DCLK2, PRKAR1B, GRK5, ARAF, PRKCE, MAPK9, SCYL1, GNA11, CASK, PRKD1, RPS6KA4, MAP3K6, GSK3B, MAP2K5, BMPR2, CHEK1, TRIB1, SHC1, STK40, STK35, SQSTM1,
TRAF6, MAPK14, FOXF1, STK32A, CAMK2A, MAPK13, PRKCQ, MAP2K1, STAT5A, MAP3K10, CDC42BPB, PIM3, RYK, CCNT1, BCL3, SLK, MARK1, FLNA, MYLK, BARD1, PRKAG1, NFKBIE, HDAC1, PHKG2, PPME1,
GRK2, PNKD, PPP1R12B, CDK10, ROCK1, NCF1, SAMD11, PRKAA2, CAMKV, EIF5A, SIRT1, STK26, ACAP2, TSC2, NOTCH1, SUMO2, NMRK2, WNK3, BRSK1, PPFIA3, MAPK8, PIAS1, GCM1, JUN, SNTA1,
PAK5, MAP2K3, CDKN1B, PPFIA4, ANKK1, PLK2, SRPK3, FKBP1A, NEK9, SGK2, SMURF1, SBK1, SRPK1, ERBB2, CCND1, DYRK4, AKT2, AURKA, MYH11, NFKBIL1, YWHAZ, LATS2, EPHA3, NEK6, MELK,
UACA, AKT3, MARK4, PAK3, MAP3K14, PROX1, AXL, HIPK1, RPS6KL1, PSMD10, TTBK1, MAP3K9, TAOK3, GRK1, NRBP1, ITK, CACNB4, PKN3, MAP2K4, FES, BCL2, GAPDH, LRRK2, CAMK1G, FGR,
PRKCH, BOC, BMX, TGFBR2, LYN, KCNH1, PTK6, PTPN6, CDK17, CAMK1, KRAS, GNB4, CHUK, MAP3K12, FGFR1, DMPK, RPS6KB2, THOC3, LATS1, STK24, IGSF8, HIPK3, ACVR1B, ZAP70, BLK,
HSP90AB1, LMTK2, TRIB3, FGFR2, CALR, MAP3K8, PPP1R12A, CLK4, PIM2, MAPKAPK5, RPS6KA3, RHOC, EPHB6, PPP1R27, GABARAP, SOX9, CDK14, SRF, STRADB, NEK3, PHKG1, FRK, KALRN, MAST2, RACK1,
MYOCD, NCKIPSD, CSNK2A3, TSSK2, DYRK3, CDK13, GRK7, MAPKAPK3, IKBKE, MAPKAPK2, RCAN1, CDC42BPA, CSNK1D, ILK, ATXN1, MAP4K1, CLTC, MKNK2, XPO1, INSRR, TLK1, CDK4, RPS6KB1, ROR1, PIN1,
MESP1, GRK6, IGFBP3, CDK2, INSR, INPPL1, RPS6KA6, CDK7, CCNB1, LIMK1, NEU2, MUSK, SOX8, ACVR2A, TBX3, TESK1, ST6GALNAC3
